Set: Trachea-tracheal goblet cell
Species: Homo sapiens
Database: Harmonizome dataset Tabula Sapiens Gene-Cell Associations
Description: tracheal goblet cell from trachea associated with CL_1000329 (Tabula Sapiens)
Set type: cell type
Association: gene-cell type associations by differential expression of gene across cell types
Measurement: gene expression by RNA-seq

Genes (100):
- SLC26A4 (solute carrier family 26 member 4)
- IDO1 (indoleamine 2,3-dioxygenase 1)
- VMO1 (vitelline membrane outer layer 1 homolog)
- ATP12A (ATPase H+/K+ transporting non-gastric alpha2 subunit)
- MUC5B (mucin 5B, oligomeric mucus/gel-forming)
- MUC5AC (mucin 5AC, oligomeric mucus/gel-forming)
- BPIFA1 (BPI fold containing family A member 1)
- CEACAM6 (CEA cell adhesion molecule 6)
- BPIFB1 (BPI fold containing family B member 1)
- LCN2 (lipocalin 2)
- SLC5A5 (solute carrier family 5 member 5)
- CXCL6 (C-X-C motif chemokine ligand 6)
- IL19 (interleukin 19)
- AGR2 (anterior gradient 2, protein disulphide isomerase family member)
- CEACAM5 (CEA cell adhesion molecule 5)
- GLYATL2 (glycine-N-acyltransferase like 2)
- SLC5A8 (solute carrier family 5 member 8)
- CDC20B (cell division cycle 20B)
- MUC4 (mucin 4, cell surface associated)
- SLC51A (solute carrier family 51 member A)
- MSLN (mesothelin)
- RDH10 (retinol dehydrogenase 10)
- CFB (complement factor B)
- DHRS9 (dehydrogenase/reductase 9)
- CHST6 (carbohydrate sulfotransferase 6)
- ZNF648 (zinc finger protein 648)
- TSPAN1 (tetraspanin 1)
- ST6GALNAC1 (ST6 N-acetylgalactosaminide alpha-2,6-sialyltransferase 1)
- CACNA1E (calcium voltage-gated channel subunit alpha1 E)
- ABCA13 (ATP binding cassette subfamily A member 13)
- PRR15 (proline rich 15)
- SVOPL (SVOP like)
- IL17REL (interleukin 17 receptor E like)
- RIMS1 (regulating synaptic membrane exocytosis 1)
- SLC4A8 (solute carrier family 4 member 8)
- GNE (glucosamine (UDP-N-acetyl)-2-epimerase/N-acetylmannosamine kinase)
- WFDC2 (WAP four-disulfide core domain 2)
- GALNT6 (polypeptide N-acetylgalactosaminyltransferase 6)
- SOX21 (SRY-box transcription factor 21)
- ATP7B (ATPase copper transporting beta)
- CXCL17 (C-X-C motif chemokine ligand 17)
- DTX2 (deltex E3 ubiquitin ligase 2)
- MUC16 (mucin 16, cell surface associated)
- TMC5 (transmembrane channel like 5)
- SLC44A4 (solute carrier family 44 member 4)
- SPDEF (SAM pointed domain containing ETS transcription factor)
- ANKRD36C (ankyrin repeat domain 36C)
- HES6 (hes family bHLH transcription factor 6)
- HMGB3 (high mobility group box 3)
- SMIM33 (small integral membrane protein 33)
- PRSS23 (serine protease 23)
- ERN2 (endoplasmic reticulum to nucleus signaling 2)
- SLC15A2 (solute carrier family 15 member 2)
- VILL (villin like)
- ATP2C2 (ATPase secretory pathway Ca2+ transporting 2)
- TFF3 (trefoil factor 3)
- PAQR4 (progestin and adipoQ receptor family member 4)
- SRD5A3 (steroid 5 alpha-reductase 3)
- SACK1D (scaffolding CK1 anchoring protein D)
- BCL2L15 (BCL2 like 15)
- IL23A (interleukin 23 subunit alpha)
- PRSS22 (serine protease 22)
- CCNO (cyclin O)
- CDC42EP5 (CDC42 effector protein 5)
- SLC4A11 (solute carrier family 4 member 11)
- CLDN22 (claudin 22)
- LYPD2 (LY6/PLAUR domain containing 2)
- FUT3 (fucosyltransferase 3 (Lewis blood group))
- EPS8L1 (EPS8 signaling adaptor L1)
- LENG9 (leukocyte receptor cluster member 9)
- MUC20 (mucin 20, cell surface associated)
- MCIDAS (multiciliate differentiation and DNA synthesis associated cell cycle protein)
- FUT6 (fucosyltransferase 6)
- HS3ST1 (heparan sulfate-glucosamine 3-sulfotransferase 1)
- CRYM (crystallin mu)
- SLC6A20 (solute carrier family 6 member 20)
- CAPN5 (calpain 5)
- CP (ceruloplasmin)
- SLC9A3 (solute carrier family 9 member A3)
- CREB3L4 (cAMP responsive element binding protein 3 like 4)
- CDH26 (cadherin 26)
- CLIC6 (CLIC family member 6)
- FUT2 (fucosyltransferase 2 (H blood group))
- SACK1E (scaffolding CK1 anchoring protein E)
- SLC35C1 (solute carrier family 35 member C1)
- GOLM1 (golgi membrane protein 1)
- INSL4 (insulin like 4)
- SOX2 (SRY-box transcription factor 2)
- MACC1 (MET transcriptional regulator MACC1)
- B3GNT3 (UDP-GlcNAc:betaGal beta-1,3-N-acetylglucosaminyltransferase 3)
- PADI1 (peptidyl arginine deiminase 1)
- TMEM213 (transmembrane protein 213)
- B3GNT7 (UDP-GlcNAc:betaGal beta-1,3-N-acetylglucosaminyltransferase 7)
- SGSM3 (small G protein signaling modulator 3)
- S100P (S100 calcium binding protein P)
- KCNE3 (potassium voltage-gated channel subfamily E regulatory subunit 3)
- ABCA7 (ATP binding cassette subfamily A member 7)
- GALNT5 (polypeptide N-acetylgalactosaminyltransferase 5)
- TNIP3 (TNFAIP3 interacting protein 3)
- PTPRH (protein tyrosine phosphatase receptor type H)
